Organism: Homo sapiens
Source: Probes & Drugs

Targets (61):
- ABCB11 (ATP binding cassette subfamily B member 11): biochemical pActivity 4.0
- ADRA1A (adrenoceptor alpha 1A): antagonist; biochemical pActivity 7.4; cellular pActivity 6.03
- ADRA1B (adrenoceptor alpha 1B): antagonist; biochemical pActivity 7.6
- ADRA1D (adrenoceptor alpha 1D): antagonist; biochemical pActivity 6.9; cellular pActivity 7.12
- ADRA2A (adrenoceptor alpha 2A): biochemical pActivity 6.3; cellular pActivity 6.76
- ADRA2B (adrenoceptor alpha 2B): cellular pActivity 7.6
- ADRA2C (adrenoceptor alpha 2C): cellular pActivity 6.31
- ALDH1A1 (aldehyde dehydrogenase 1 family member A1): biochemical pActivity 4.42
- CACNA1C (calcium voltage-gated channel subunit alpha1 C): cellular pActivity 4.74
- CHRM1 (cholinergic receptor muscarinic 1): antagonist; biochemical pActivity 7.58; cellular pActivity 7.8
- CHRM2 (cholinergic receptor muscarinic 2): antagonist; biochemical pActivity 8.24; cellular pActivity 7.69
- CHRM3 (cholinergic receptor muscarinic 3): biochemical pActivity 8.4
- CHRM4 (cholinergic receptor muscarinic 4): biochemical pActivity 8.4
- CHRM5 (cholinergic receptor muscarinic 5): biochemical pActivity 8.4
- CYP1A2 (cytochrome P450 family 1 subfamily A member 2): biochemical pActivity 4.7
- CYP2C19 (cytochrome P450 family 2 subfamily C member 19): biochemical pActivity 4.9
- CYP2D6 (cytochrome P450 family 2 subfamily D member 6 (gene/pseudogene)): biochemical pActivity 5.4
- DRD1 (dopamine receptor D1): biochemical pActivity 7.49; cellular pActivity 6.95
- DRD2 (dopamine receptor D2): biochemical pActivity 6.95; cellular pActivity 7.02
- DRD3 (dopamine receptor D3): biochemical pActivity 7.45; cellular pActivity 7.56
- DRD4 (dopamine receptor D4): biochemical pActivity 7.2
- DRD5 (dopamine receptor D5): biochemical pActivity 7.2
- FFP: biochemical pActivity 4.22
- HRH1 (histamine receptor H1): antagonist; biochemical pActivity 10.2; cellular pActivity 8.9; drug target
- HRH2 (histamine receptor H2): antagonist; cellular pActivity 6.7
- HSD17B10 (hydroxysteroid 17-beta dehydrogenase 10): biochemical pActivity 4.7
- HTR1A (5-hydroxytryptamine receptor 1A): biochemical pActivity 7.34; cellular pActivity 7.04
- HTR1B (5-hydroxytryptamine receptor 1B): biochemical pActivity 5.73
- HTR1D (5-hydroxytryptamine receptor 1D): biochemical pActivity 8.1
- HTR1F (5-hydroxytryptamine receptor 1F): biochemical pActivity 8.1
- HTR2A (5-hydroxytryptamine receptor 2A): antagonist; biochemical pActivity 8.93; cellular pActivity 9.01
- HTR2B (5-hydroxytryptamine receptor 2B): biochemical pActivity 8.51
- HTR2C (5-hydroxytryptamine receptor 2C): antagonist; biochemical pActivity 7.96; cellular pActivity 8.75
- HTR3A (5-hydroxytryptamine receptor 3A): biochemical pActivity 8.1
- HTR3B (5-hydroxytryptamine receptor 3B): biochemical pActivity 8.1
- HTR4 (5-hydroxytryptamine receptor 4): biochemical pActivity 8.1
- HTR5A (5-hydroxytryptamine receptor 5A): biochemical pActivity 8.1
- HTR5BP (5-hydroxytryptamine receptor 5B, pseudogene): biochemical pActivity 8.1
- HTR6 (5-hydroxytryptamine receptor 6): antagonist; biochemical pActivity 6.8; cellular pActivity 6.72
- HTR7 (5-hydroxytryptamine receptor 7): antagonist; biochemical pActivity 6.9; cellular pActivity 6.9
- HTT (huntingtin): biochemical pActivity 4.45
- KCNH2 (potassium voltage-gated channel subfamily H member 2): biochemical pActivity 5.03; cellular pActivity 4.81
- KMT2A (lysine methyltransferase 2A): biochemical pActivity 4.75
- LEF: biochemical pActivity 5.1
- LMNA (lamin A/C): biochemical pActivity 5.0
- MAPT (microtubule associated protein tau): biochemical pActivity 6.0
- MEN1 (menin 1): biochemical pActivity 4.75
- MTOR (mechanistic target of rapamycin kinase): cellular pActivity 4.58
- OPRM1 (opioid receptor mu 1): biochemical pActivity 4.71
- PMP22 (peripheral myelin protein 22): biochemical pActivity 4.12
- RORC (RAR related orphan receptor C): biochemical pActivity 4.45
- SCN1A (sodium voltage-gated channel alpha subunit 1): biochemical pActivity 6.0
- SCN2A (sodium voltage-gated channel alpha subunit 2): biochemical pActivity 6.0
- SCN3A (sodium voltage-gated channel alpha subunit 3): biochemical pActivity 6.0
- SETD7 (SET domain containing 7, histone lysine methyltransferase): biochemical pActivity 5.14
- SLC6A2 (solute carrier family 6 member 2): biochemical pActivity 6.09; cellular pActivity 6.25
- SLC6A3 (solute carrier family 6 member 3): biochemical pActivity 4.87
- SLC6A4 (solute carrier family 6 member 4): biochemical pActivity 5.39; cellular pActivity 5.39
- TBXA2R (thromboxane A2 receptor): cellular pActivity 4.61
- TP53 (tumor protein p53): biochemical pActivity 4.9
- TSHR (thyroid stimulating hormone receptor): biochemical pActivity 5.5

Compound: CYPROHEPTADINE
